# negative regulation of endocytosis

Organism: Canis lupus familiaris
Source: Gene Ontology annotations
Aspect: biological process
Evidence codes: IBA biological aspect of ancestor; IEA electronic annotation

Any process that stops, prevents, or reduces the frequency, rate or extent of endocytosis.

Genes annotated directly (1):
- LGALS3 (galectin 3): involved in, IBA; IEA

Genes annotated directly: involved in, IEA (5):
- LRSAM1 (leucine rich repeat and sterile alpha motif containing 1)
- NOC4L (nucleolar complex associated 4 homolog)
- RUBCN (rubicon autophagy regulator)
- SCAMP5 (secretory carrier membrane protein 5)
- SYT11 (synaptotagmin 11)

Further genes annotated to more specific terms (17):
- ANKRD13D (ankyrin repeat domain 13D)
- ANKRD13A (ankyrin repeat domain 13A)
- PLSCR1 (phospholipid scramblase 1)
- CAV1 (caveolin 1)
- NECAB2 (N-terminal EF-hand calcium binding protein 2)
- LRPAP1 (LDL receptor related protein associated protein 1)
- APOC2 (apolipoprotein C2)
- HMGB1 (high mobility group box 1)
- DYSF (dysferlin)
- PROM2 (prominin 2)
- ANKRD13B (ankyrin repeat domain 13B)
- UNC119 (unc-119 lipid binding chaperone)
- B2M (beta-2-microglobulin)
- NR1H2 (nuclear receptor subfamily 1 group H member 2)
- NEU3 (neuraminidase 3)
- APPL1 (adaptor protein, phosphotyrosine interacting with PH domain and leucine zipper 1)
- WDR54 (WD repeat domain 54)

Identifier: GO:0045806
Synonyms: down regulation of endocytosis; down-regulation of endocytosis; downregulation of endocytosis
Parent terms: is a regulation of endocytosis; is a negative regulation of transport; is a negative regulation of cellular component organization
Regulates: negatively regulates endocytosis
Child terms with annotated genes: negative regulation of receptor-mediated endocytosis (10); negative regulation of pinocytosis (3); negative regulation of phagocytosis (5); negative regulation of caveolin-mediated endocytosis (2)
